Organism: Mus musculus
Source: DIANA-TarBase v9

Targets supported by HITS-CLIP (242):
Abcb11, Abcc6, Abcf3, Acadl, Ackr5, Acly, Adam9, Adnp, Afdn, Aff4, Agpat2, Ahcyl1, Ahdc1, Ahr, Aifm2, Akr1c20, Amfr, Ankrd52, Arid1b, Arrdc3, Ascc2, Avpi1, BC031181, Btg2, C4bp,
C6, C8b, Cbfa2t3, Ccdc6, Ccs, Cdk6, Cebpa, Cemip2, Cep350, Chd4, Clu, Cnot6l, Cp, Cpeb2, Cpne2, Cps1, Cul1, Cxcl12, Daam1, Dazap2, Dhrs7, Dlc1, Dlst, Dnm1l, Eaf1,
Edc4, Eea1, Eef2, Ehd1, Erlin1, Esrp2, Etfdh, Ets1, F2, Faah, Fbxl17, Fbxo21, Fibp, Fmo1, Fnip1, Fpgs, Fryl, Fto, Fyn, Fzd5, Galk2, Gc, Gcnt2, Glyctk, Gpr146,
Gprin3, Gsta3, Gstz1, Gzf1, H1f0, H6pd, Hcfc1, Heatr6, Herpud1, Hnrnpu, Hprt1, Hsd3b7, Huwe1, Idh2, Igfbp2, Igfbp4, Insig2, Ints1, Itm2b, Itprid2, Iws1, Jade1, Jak1, Kif2a, Klf9,
Klhdc2, Kmt2a, Kng1, Kpna4, Larp1, Ldha, Ldhd, Letmd1, Lims2, Lpin2, Lpp, Lurap1l, Lypla1, Map3k9, Marveld2, Mat2a, Mbnl1, Mef2d, Melk, Mfsd2a, Mpdu1, Necap1, Nfil3, Oga, Orc3,
Ormdl3, Osbpl11, Pag1, Papss2, Parp16, Pbrm1, Pck2, Pctp, Pcx, Pde3b, Pdk2, Pias1, Pigx, Pik3ap1, Plg, Plin3, Plxna2, Pnpla6, Polr1b, Por, Ppp1r3b, Ppp1r7, Ppp4r4, Prim1, Prpf18,
Psap, Ptdss2, Ptpn18, Ptprb, Ptprd, Pus10, Pxn, Pxylp1, R3hdm2, Rab1a, Rai14, Ralgapb, Rap2a, Rbm38, Rbm47, Reps2, Retreg3, Rhot2, Rnf111, Rnft1, Sars1, Scamp1, Sec16a, Sgk1, Sgpp1,
Sgsm3, Sigmar1, Slc1a2, Slc22a1, Slc22a23, Slc25a13, Slc25a47, Slc26a1, Slc29a1, Slc37a3, Slc38a3, Slc39a13, Slc40a1, Slc6a6, Slc7a2, Smad5, Sptbn1, Sptlc2, Ssh2, Stxbp3, Szt2, Tbrg4, Tcaf1, Tctn1, Tes,
Thrsp, Tmem170b, Tmem37, Tmx4, Tnfaip1, Tnks2, Tnrc6a, Tnrc6b, Tns2, Tomm6, Top2a, Trim23, Trim68, Trp53bp2, Trp53inp1, Trp53inp2, Tusc2, Tut4, Txnrd3, Uba1, Ubr3, Ubr4, Ubr5, Utrn, Vasn,
Vps35, Vps4b, Wasl, Wbp1l, Wdr45b, Wdr77, Xpo7, Zbtb20, Zbtb4, Zbtb5, Zbtb7b, Zc3h12c, Zcchc24, Zfp592, Zmiz1, Zscan29, Zyx

microRNA: mmu-miR-466q
